# PMC10160083-41598 2023 33928 MOESM1 ESM.docx-2-ABL1 ABL1

Organism: Homo sapiens
Source: Enrichr library Rummagene kinases
Set type: gene sets mined from supplementary tables of open-access papers
Resource: https://rummagene.com/

Genes (27):
ASXL1, ATRX, BCORL1, BRAF, BRCC3, CALR, CBL, CBLB, CDKN2A, CSF3R, DIS3, ETV6, EZH2, FBXW7, FLT3, GATA1, GATA2, GNAS, GNB1, HOXC9, HRAS, IDH2, IKZF1, JAK1, JAK2,
JAK3, KDM3B

Study: PMC10160083
